Organism: Mus musculus
Source: Gene Ontology annotations
Aspect: biological process
Evidence codes: IBA biological aspect of ancestor; IDA direct assay; IEA electronic annotation; IEP expression pattern; IGI genetic interaction; IMP mutant phenotype; ISO sequence orthology; ISS sequence or structural similarity

Genes annotated directly (25):
- Erbb4 (erb-b2 receptor tyrosine kinase 4): involved in, IMP PMID:10655590
- Lhx1 (LIM homeobox protein 1): acts upstream of or within, IGI with Pgap1 (occurs in embryo) PMID:10529425
- Smad5 (SMAD family member 5): involved in, ISS
- Smad2 (SMAD family member 2): acts upstream of or within, IGI with Smad3 PMID:15183723 | involved in, IEA
- Bmp7 (bone morphogenetic protein 7): acts upstream of or within, IMP (occurs in optic eminence surface ectoderm) PMID:10049573
- Ooep (oocyte expressed protein): acts upstream of or within, IDA PMID:18191828 | involved in, IBA
- Ripply1 (ripply transcriptional repressor 1): involved in, ISS; IBA
- Zbtb16 (zinc finger and BTB domain containing 16): acts upstream of or within, IMP (occurs in embryo) PMID:10835630; IMP (occurs in axial skeleton) PMID:10835630
- Lrp6 (low density lipoprotein receptor-related protein 6): acts upstream of or within, IMP (occurs in forelimb) PMID:19653321; IMP (occurs in hindlimb) PMID:19653321
- Dop1b (DOP1 leucine zipper like protein B): involved in, IEA; ISO
- Smad1 (SMAD family member 1): involved in, ISS
- Nanog (Nanog homeobox): involved in, IEP PMID:15108323
- Zic3 (zinc finger protein of the cerebellum 3): involved in, IMP PMID:16397896
- Disp1 (dispatched RND transporter family member 1): acts upstream of or within, IMP (occurs in embryo) PMID:12372301
- Ihh (Indian hedgehog): acts upstream of or within, IMP PMID:18582859
- Fgfr2 (fibroblast growth factor receptor 2): acts upstream of or within, IMP PMID:16618415
- Tfap2a (transcription factor AP-2, alpha): acts upstream of or within, IMP (occurs in hand) PMID:17984226
- Pgap1 (post-GPI attachment to proteins 1): acts upstream of or within, IGI with Lhx1 (occurs in embryo) PMID:10529425; IMP (occurs in embryo) PMID:10529425
- Nodal (nodal growth differentiation factor): acts upstream of or within, IMP PMID:11311163
- Satb2 (special AT-rich sequence binding protein 2): acts upstream of or within, IMP (occurs in maxilla) PMID:16751105; IMP (occurs in premaxilla) PMID:16751105; IMP (occurs in temporal bone) PMID:16751105; IMP (occurs in hyoid) PMID:16751105; 2 more
- Efnb1 (ephrin B1): acts upstream of or within, IMP (occurs in limb) PMID:15037550
- Smad3 (SMAD family member 3): acts upstream of or within, IGI with Smad2 PMID:15183723
- Noto (notochord homeobox): acts upstream of or within, IMP (occurs in notochord) PMID:15550757; IMP (occurs in tail) PMID:15550757
- Fgf10 (fibroblast growth factor 10): acts upstream of or within, IMP PMID:16618415; IMP (occurs in foregut) PMID:17522155
- Sim2 (single-minded family bHLH transcription factor 2): acts upstream of or within, IMP PMID:12024028

Genes annotated directly: involved in, IBA (8):
Cdx1, Cdx2, Cdx4, Meis1, Meis2, Meis3, Ripply2, Ripply3

Further genes annotated to more specific terms (53):
- Six1 (sine oculis-related homeobox 1)
- Mesp1 (mesoderm posterior 1)
- Tdrd7 (tudor domain containing 7)
- Peg12 (paternally expressed 12)
- Tdrkh (tudor and KH domain containing protein)
- Cripto (cripto, EGF-CFC family member)
- Wt1 (WT1 transcription factor)
- Chrd (chordin)
- Nrp1 (neuropilin 1)
- Wnt1 (WNT family member 1)
- Cited1 (Cbp/p300-interacting transactivator with Glu/Asp-rich carboxy-terminal domain 1)
- Chrdl1 (chordin-like 1)
- Ednra (endothelin receptor type A)
- Wnt7a (WNT family member 7A)
- Ptch1 (patched 1)
- Smad4 (SMAD family member 4)
- Meox2 (mesenchyme homeobox 2)
- Tdrd6 (tudor domain containing 6)
- Epb41l5 (erythrocyte membrane protein band 4.1 like 5)
- Cobl (cordon-bleu WH2 repeat)
- Tifab (TRAF-interacting protein with forkhead-associated domain, family member B)
- C2cd3 (C2 calcium-dependent domain containing 3)
- Tcf7l1 (transcription factor 7 like 1 (T cell specific, HMG box))
- Frat1 (frequently rearranged in advanced T cell lymphomas)
- Dll1 (delta like canonical Notch ligand 1)
- Tasor (transcription activation suppressor)
- Wnt5a (WNT family member 5A)
- Ctnnb1 (catenin beta 1)
- Nog (noggin)
- Pcsk6 (proprotein convertase subtilisin/kexin type 6)
- Sema3f (sema domain, immunoglobulin domain (Ig), short basic domain, secreted, (semaphorin) 3F)
- Gdf3 (growth differentiation factor 3)
- Sema3a (sema domain, immunoglobulin domain (Ig), short basic domain, secreted, (semaphorin) 3A)
- Fzd5 (frizzled class receptor 5)
- Mesp2 (mesoderm posterior 2)
- Frs2 (fibroblast growth factor receptor substrate 2)
- Nckap1 (NCK-associated protein 1)
- Otx2 (orthodenticle homeobox 2)
- Meox1 (mesenchyme homeobox 1)
- Kdm6a (lysine (K)-specific demethylase 6A)
- Tbx3 (T-box 3)
- Neurog1 (neurogenin 1)
- Tbx6 (T-box 6)
- Tmed2 (transmembrane p24 trafficking protein 2)
- Stil (Scl/Tal1 interrupting locus)
- Nrp2 (neuropilin 2)
- Pld6 (phospholipase D family member 6)
- Nrarp (Notch-regulated ankyrin repeat protein)
- Bmp4 (bone morphogenetic protein 4)
- Smad6 (SMAD family member 6)
- Foxa2 (forkhead box A2)
- Tdrd1 (tudor domain containing 1)
- Tdrd5 (tudor domain containing 5)

GO term: embryonic pattern specification
The process that results in the patterns of cell differentiation that will arise in an embryo.
Identifier: GO:0009880
Parent terms: is a pattern specification process; part of embryo development
Child terms with annotated genes: embryonic axis specification (46); somite specification (5); blastoderm segmentation (27)
